microRNA set: GGCUUCU
Species: Gallus gallus
Database: miEAA, miRBase Seed family mature

microRNAs (2):
- gga-miR-1580
- gga-miR-1728-3p
